Organism: Drosophila melanogaster
Source: Alliance of Genome Resources disease annotations
Evidence codes: IEA electronic annotation

Associated genes (30):
- Actbeta (Activin-beta): marker via orthology, IEA based on Inhbb (Rno)
- Arpc5 (Actin-related protein 2/3 complex, subunit 5): marker via orthology, IEA based on Arpc5 (Rno)
- ATPsynD (ATP synthase, subunit D): marker via orthology, IEA based on Atp5pd (Rno)
- bumpel (brother of rumpel): implicated via orthology, IEA based on SLC5A5 (Hsa)
- cd (cardinal): implicated via orthology, IEA based on TPO (Hsa), tpo (Dre)
- CG2187 (uncharacterized protein): implicated via orthology, IEA based on SLC5A5 (Hsa)
- CG31262 (uncharacterized protein): implicated via orthology, IEA based on SLC5A5 (Hsa)
- CG31668 (uncharacterized protein): implicated via orthology, IEA based on SLC5A5 (Hsa)
- CG32669 (uncharacterized protein): implicated via orthology, IEA based on SLC5A5 (Hsa)
- CG33124 (uncharacterized protein): implicated via orthology, IEA based on SLC5A5 (Hsa)
- CG5687 (uncharacterized protein): implicated via orthology, IEA based on SLC5A5 (Hsa)
- CG7140 (uncharacterized protein): marker via orthology, IEA based on G6pd (Rno)
- daw (dawdle): marker via orthology, IEA based on Inhbb (Rno)
- Duox (Dual oxidase): implicated via orthology, IEA based on DUOX2 (Hsa), Duox2 (Mmu), duox (Dre)
- ETHR (ETHR): implicated via orthology, IEA based on Trhr (Mmu)
- kay (kayak): marker via orthology, IEA based on Fos (Rno)
- kumpel (kin of rumpel): implicated via orthology, IEA based on SLC5A5 (Hsa)
- Lgr1 (Leucine-rich repeat-containing G protein-coupled receptor 1): implicated via orthology, IEA based on Tshr (Mmu), Tshr (Rno)
- Prestin (prestin): implicated via orthology, IEA based on Slc26a7 (Mmu)
- rumpel (rumpel): implicated via orthology, IEA based on SLC5A5 (Hsa)
- run (runt): implicated via orthology, IEA based on Runx2 (Mmu)
- RunxA (Runt related A): implicated via orthology, IEA based on Runx2 (Mmu)
- RunxB (Runt related B): implicated via orthology, IEA based on Runx2 (Mmu)
- salt (salty dog): implicated via orthology, IEA based on SLC5A5 (Hsa)
- SLC5A11 (Sodium/solute co-transporter-like 5A11): implicated via orthology, IEA based on SLC5A5 (Hsa)
- Smvt (Sodium-dependent multivitamin transporter): implicated via orthology, IEA based on SLC5A5 (Hsa)
- sr (stripe): marker via orthology, IEA based on Egr1 (Rno)
- srl (spargel): marker via orthology, IEA based on Ppargc1a (Rno)
- sv (shaven): implicated via orthology, IEA based on PAX8 (Hsa), Pax8 (Mmu)
- Zw (Zwischenferment): marker via orthology, IEA based on G6pd (Rno)

Further genes annotated to more specific terms (7):
- lmd (lame duck)
- Iyd (Iodotyrosine deiodinase)
- enok (enoki mushroom)
- chico (chico)
- E(z) (Enhancer of zeste)
- mol (moladietz)
- ebi (ebi)

Disease: congenital hypothyroidism
A hypothyroidism that is present at birth.
Identifier: DOID:0050328
Synonyms: congenital myxedema; Cretinism; Endemic Cretinism; Fetal Iodine Deficiency Disorder
Parent terms: is a physical disorder; is a hypothyroidism; is a Dwarfism; is a Endocrine Bone Diseases
Child terms with annotated genes: Ohdo syndrome, SBBYS variant (1); neonatal diabetes mellitus with congenital hypothyroidism (1); familial thyroid dyshormonogenesis (17); Weaver syndrome (1); Congenital Nongoitrous Hypothyroidism (5)
